# response to (R)-carnitine

Organism: Rattus norvegicus
Source: Gene Ontology annotations
Aspect: biological process
Evidence codes: IEP expression pattern

Any process that results in a change in state or activity of a cell or an organism (in terms of movement, secretion, enzyme production, gene expression, etc.) as a result of an (R)-carnitine stimulus.

Genes annotated directly (1):
- Atp5mc3 (ATP synthase membrane subunit c locus 3): involved in, IEP PMID:15548429

Identifier: GO:0061959
Synonyms: response to L-carnitine
Parent terms: is a response to nitrogen compound
